microRNA set: CAVIN2
Species: Homo sapiens
Database: miEAA, miRTarBase mature

microRNAs (1):
- hsa-miR-1-3p
